inner plaque of mitotic spindle pole body
Candida dubliniensis CD36, Gene Ontology annotations

One of three laminate structures that form the mitotic spindle pole body; the inner plaque is in the nucleus.

Identifier: GO:0061497
Parent terms: is a inner plaque of spindle pole body; part of mitotic spindle pole body
Aspect: cellular component
Evidence codes: IEA electronic annotation

Genes annotated directly (3):
- CD36_32280 (uncharacterized protein): located in, IEA
- SPC98 (Spc98p): located in, IEA
- TUB4 (gamma-tubulin): located in, IEA
